Organism: Danio rerio
Source: FishEnrichr library WikiPathways 2018
Set type: genes taking part in a curated pathway

Genes (69):
rap1aa, vav3b, pik3r2, rap1b, rac3a, itgav, si:ch211-202f3.3, itga2b, tln1, selenop, map2k1, akt3a, raf1a, capn3a, csk, vcla, itgb4, map2k6, mapk7, ilk, pdpk1a, itga3a, cdc42l, itga1, fynb,
pxna, map2k2b, vaspa, itga5, pak2a, capn7, mapk12a, rapgef1a, crk, cav1, cav2, grb2b, ptk2ab, pak4, itgb3b, braf, rac2, mapk6, mapk10, hrasa, mapk1, capn10, mapk4, zmp:0000001082, map2k5,
src, git2a, itga6a, rho, pak1, itgb2, itgb5, itgb7, itga9, rac1a, capn2l, itga10, rock2a, akt2, zyx, araf, capn9, bcar1, cav3

Gene list: Integrin-mediated cell adhesion WP1386
